Organism: Homo sapiens
Source: miEAA, NPInter precursor

microRNAs (2):
hsa-mir-29c, hsa-mir-320a

microRNA set: CTD-2589H19.4
